LPCAT4 (Homo sapiens): relations recorded in curated interaction databases

LPCAT4 interacts with AQP3 (BioGRID) [PMID 33961781]; C3orf52 (BioGRID) [PMID 33961781]; CA6 (BioGRID) [PMID 33961781]; CCNF (BioGRID) [PMID 36114006]; CD3D (BioGRID) [PMID 33961781]; CFTR (IntAct) [PMID 35156780]; CHRM4 (IntAct/BioGRID) [PMID 28514442, 33961781]; CYREN (BioGRID) [PMID 33961781]; DSG4 (IntAct/BioGRID) [PMID 28514442, 33961781]; DUSP14 (IntAct/BioGRID) [PMID 28514442, 33961781]; ELAVL1 (BioGRID) [PMID 19322201]; ERBB2 (IntAct/BioGRID) [PMID 31980649]; ESR2 (BioGRID) [PMID 29509190]; GPR12 (BioGRID) [PMID 33961781]; GPR182 (BioGRID) [PMID 33961781]; HAVCR2 (IntAct/BioGRID) [PMID 28514442, 33961781]; HCST (BioGRID) [PMID 33961781]; IGHM (BioGRID) [PMID 33961781]; ISLR (BioGRID) [PMID 26186194]; KCNA2 (BioGRID) [PMID 33961781]; KLRD1 (BioGRID) [PMID 33961781]; KLRG2 (BioGRID) [PMID 33961781]; LDLRAD1 (BioGRID) [PMID 33961781]; LRRC25 (BioGRID) [PMID 33961781]; OGT (BioGRID) [PMID 32994395].
LPCAT4 interacts with OPALIN (BioGRID) [PMID 33961781]; PCDHB3 (BioGRID) [PMID 33961781]; PCDHGC4 (BioGRID) [PMID 33961781]; PDGFRA (BioGRID) [PMID 33961781]; RAMP2 (BioGRID) [PMID 33961781]; RAMP3 (BioGRID) [PMID 33961781]; RNF4 (BioGRID) [PMID 29180619]; SCGB2A2 (IntAct/BioGRID) [PMID 28514442]; SPG7 (IntAct/BioGRID) [PMID 28514442, 33961781]; TAF1 (BioGRID) [PMID 31753913]; TGOLN2 (BioGRID) [PMID 35696571]; TMEM25 (IntAct/BioGRID) [PMID 26186194, 28514442, 33961781]; TMEM59 (BioGRID) [PMID 33961781]; TNFSF8 (BioGRID) [PMID 33961781]; TRIM67 (BioGRID) [PMID 36215168]; TSPAN10 (BioGRID) [PMID 33961781]; TSPAN15 (BioGRID) [PMID 33961781]; TTYH1 (BioGRID) [PMID 33961781]; USP33 (IntAct/BioGRID) [PMID 28514442, 33961781]; VSIG4 (BioGRID) [PMID 33961781].